# abnormal keratinocyte physiology

Organism: Mus musculus
Source: Mouse Genome Informatics, Mammalian Phenotype annotations of single-gene genotypes

abnormal function of the cells of the epidermis that produce keratin in the process of differentiating into the dead and fully keratinized cells of the stratum corneum

Genes whose perturbation gives this phenotype (26):
- Abca12 (ATP-binding cassette, sub-family A member 12): Abca12<smsk>/Abca12<smsk> PMID:27551807
- Ahr (aryl-hydrocarbon receptor): Ahr<tm1Bra>/Ahr<tm1Bra> PMID:19454665
- Aldh3a2 (aldehyde dehydrogenase family 3, subfamily A2): Aldh3a2<tm1b(EUCOMM)Wtsi>/Aldh3a2<tm1b(EUCOMM)Wtsi> PMID:27053112
- Arl6ip5 (ADP-ribosylation factor-like 6 interacting protein 5): Arl6ip5<tm1.2Jwzh>/Arl6ip5<tm1.2Jwzh> PMID:22461904
- Casp3 (caspase 3): Casp3<tm1Flv>/Casp3<tm1Flv> PMID:22949508
- Cdkn1a (cyclin dependent kinase inhibitor 1A): Cdkn1a<tm1Tyj>/Cdkn1a<tm1Tyj> PMID:11551927
- Cdkn2a (cyclin dependent kinase inhibitor 2A): Cdkn2a<tm1Rdp>/Cdkn2a<tm1Rdp> PMID:11551927
- Cers3 (ceramide synthase 3): Cers3<tm1.1Rsnd>/Cers3<tm1.1Rsnd> PMID:22038835
- Cmtm4 (CKLF-like MARVEL transmembrane domain containing 4): Cmtm4<tm1d(EUCOMM)Wtsi>/Cmtm4<tm1d(EUCOMM)Wtsi> PMID:36271145
- Ctsl (cathepsin L): Ctsl<tm1Alpk>/Ctsl<tm1Alpk> PMID:15154914
- Dsg3 (desmoglein 3): Dsg3<sqk>/Dsg3<sqk> PMID:25542773
- Eppk1 (epiplakin 1): Eppk1<tm1Gwi>/Eppk1<tm1Gwi> PMID:18285451
- Gab1 (growth factor receptor bound protein 2-associated protein 1): Gab1<tm1Wbm>/Gab1<tm1Wbm> PMID:10995442
- Il17re (interleukin 17 receptor E): Il17re<tm1Lex>/Il17re<tm1Lex> PMID:21993848
- Il1rn (interleukin 1 receptor antagonist): Il1rn<tm1Nick>/Il1rn<tm1Nick> PMID:15086551
- Lgr4 (leucine-rich repeat-containing G protein-coupled receptor 4): Lgr4<tm1.2Knis>/Lgr4<tm1.2Knis> PMID:17850793
- Pkp1 (plakophilin 1): Pkp1<tm2d(KOMP)Wtsi>/Pkp1<tm2d(KOMP)Wtsi> PMID:27033150
- Plec (plectin): Plec<tm7.1Gwi>/Plec<+> PMID:22144912
- Relb (Relb proto-oncogene, NFKB subunit): Relb<tm1Brv>/Relb<tm1Brv> PMID:10940923
- Rhbdf2 (rhomboid 5 homolog 2): Rhbdf2<em2Mvw>/Rhbdf2<em2Mvw> PMID:28655741; Rhbdf2<cub>/Rhbdf2<cub> PMID:29116018
- Smad3 (SMAD family member 3): Smad3<tm1Cxd>/Smad3<tm1Cxd> PMID:10559937
- Snx11 (sorting nexin 11): Snx11<tm1Zhil>/Snx11<tm1Zhil> PMID:31730264
- Trex2 (three prime repair exonuclease 2): Trex2<tm1.2Coso>/Trex2<tm1.2Coso> PMID:19654293; Trex2<tm1.2Coso>/Y PMID:19654293
- Trp63 (transformation related protein 63): Trp63<tm1Sin>/Trp63<tm1Sin> PMID:22274697; Trp63<tm1Cmis>/Trp63<+> PMID:23108156; Trp63<tm3Aam>/Trp63<+> PMID:23775923; 1 more
- Trpv3 (transient receptor potential cation channel, subfamily V, member 3): Trpv3<tm1Apat>/Trpv3<tm1Apat> PMID:15746429; Trpv3<tm1.2Clph>/Trpv3<tm1.2Clph> PMID:20403327
- Trpv4 (transient receptor potential cation channel, subfamily V, member 4): Trpv4<tm1Rck>/Trpv4<tm1Rck> PMID:23929777

Further genes annotated to more specific terms (52):
- Pkp3 (plakophilin 3)
- Tuft1 (tuftelin 1)
- Itih5 (inter-alpha-trypsin inhibitor, heavy chain 5)
- Il17c (interleukin 17C)
- Kdf1 (keratinocyte differentiation factor 1)
- Sgpp1 (sphingosine-1-phosphate phosphatase 1)
- Ppm1a (protein phosphatase 1A, magnesium dependent, alpha isoform)
- Dact2 (dishevelled-binding antagonist of beta-catenin 2)
- Krt9 (keratin 9)
- Slurp2 (secreted Ly6/Plaur domain containing 2)
- Slc27a4 (solute carrier family 27 (fatty acid transporter), member 4)
- Card14 (caspase recruitment domain family, member 14)
- Tincr (TINCR ubiquitin domain containing)
- Lgals7 (lectin, galactose binding, soluble 7)
- Krt2 (keratin 2)
- Klf10 (Kruppel-like transcription factor 10)
- Clic4 (chloride intracellular channel 4)
- Prdx1 (peroxiredoxin 1)
- Esr2 (estrogen receptor 2 (beta))
- Slurp1 (secreted Ly6/Plaur domain containing 1)
- Cst6 (cystatin E/M)
- Map3k6 (mitogen-activated protein kinase kinase kinase 6)
- Dsg2 (desmoglein 2)
- Lrig1 (leucine-rich repeats and immunoglobulin-like domains 1)
- Sharpin (SHANK-associated RH domain interacting protein)
- Irf6 (interferon regulatory factor 6)
- Grhl3 (grainyhead like transcription factor 3)
- Fermt1 (fermitin family member 1)
- Tyr (tyrosinase)
- Tnf (tumor necrosis factor)
- Adam9 (ADAM metallopeptidase domain 9)
- Paqr3 (progestin and adipoQ receptor family member III)
- Itgb1 (integrin beta 1 (fibronectin receptor beta))
- Acer1 (alkaline ceramidase 1)
- Itgb3 (integrin beta 3)
- Ift27 (intraflagellar transport 27)
- Krt14 (keratin 14)
- Cyld (CYLD lysine 63 deubiquitinase)
- Ppard (peroxisome proliferator activator receptor delta)
- Itgb4 (integrin beta 4)
- Ppp1r13l (protein phosphatase 1, regulatory subunit 13 like)
- Slc35e1 (solute carrier family 35, member E1)
- Rassf9 (Ras association (RalGDS/AF-6) domain family (N-terminal) member 9)
- Shh (sonic hedgehog signaling molecule)
- Cd151 (CD151 antigen)
- Ikbkg (inhibitor of kappaB kinase gamma)
- Chuk (conserved helix-loop-helix ubiquitous kinase)
- Mc1r (melanocortin 1 receptor)
- Plg (plasminogen)
- Cdkn1b (cyclin dependent kinase inhibitor 1B)
- Cebpb (CCAAT/enhancer binding protein beta)
- Ilk (integrin linked kinase)

Identifier: MP:0003453
Parent terms: is a abnormal skin physiology
Child terms with annotated genes: abnormal keratinocyte apoptosis (16); abnormal keratinocyte proliferation (38); abnormal keratinocyte migration (9); abnormal keratinocyte adhesion (7)
